# Lone Atrial Fibrillation

Organism: Homo sapiens
Source: Harmonizome dataset DisGeNET Gene-Disease Associations
Set type: disease
Association: gene-disease associations curated from genetic association studies
Measurement: genetic association by data aggregation from genome-wide association and other genetic association studies

Genes (25):
GJA5, GJA1, TNFSF11, KCNE2, ACE, KCNA5, TGFB1, GATA5, ESR1, KCNJ5, TBX5, KCNE1, KCNJ2, MINK1, KCNQ1, KCNN3, NKX2-5, KCNE3, LMNA, KCNJ3, GATA4, ACE2, KCND3, SCN3B, SCN5A

Link: https://www.disgenet.org/browser/0/1/0/C0340489
